partial motor epilepsy
Rattus norvegicus, Rat Genome Database disease ontology annotations

A disorder characterized by recurrent localized paroxysmal discharges of cerebral neurons that give rise to seizures that have motor manifestations. The majority of partial motor seizures originate in the FRONTAL LOBE (see also EPILEPSY, FRONTAL LOBE). Motor seizures may manifest as tonic or clonic movements involving the face, one limb or one side of the body. A variety of more complex patterns of movement, including abnormal posturing of extremities, may also occur.

Identifier: DOID:3327
Synonyms: focal clonic seizure; focal clonic seizures; Focal Motor Epilepsy; focal motor seizure; Focal Tonic Seizure; Focal Tonic Seizures
Parent terms: is a focal epilepsy
Evidence codes: ISO sequence orthology

Genes annotated directly (21):
- Ash1l (ASH1 like histone lysine methyltransferase): ISO from ClinVar PMID:25741868
- Atp1a3 (ATPase Na+/K+ transporting subunit alpha 3): ISO from ClinVar PMID:15260953
- Cacna1d (calcium voltage-gated channel subunit alpha1 D): ISO from ClinVar PMID:25741868
- Cacna1e (calcium voltage-gated channel subunit alpha1 E): ISO from ClinVar PMID:17660294
- Caprin1 (cell cycle associated protein 1): ISO from ClinVar PMID:25741868
- Chd2 (chromodomain helicase DNA binding protein 2): ISO from ClinVar PMID:23708187
- Chrnb2 (cholinergic receptor nicotinic beta 2 subunit): ISO from ClinVar PMID:25741868
- Clcn4 (Cl-/H+ antiporter 4): ISO from ClinVar PMID:25741868
- Cltc (clathrin heavy chain): ISO from ClinVar PMID:25741868
- Eif2ak2 (eukaryotic translation initiation factor 2-alpha kinase 2): ISO from ClinVar PMID:25741868
- Gabra1 (gamma-aminobutyric acid type A receptor subunit alpha 1): ISO from ClinVar PMID:25741868
- Mecp2 (methyl CpG binding protein 2): ISO from ClinVar PMID:25741868
- Med12 (mediator complex subunit 12): ISO from ClinVar PMID:25741868
- Med27 (mediator complex subunit 27): ISO from ClinVar PMID:25741868
- Nexmif (neurite extension and migration factor): ISO from ClinVar PMID:25741868
- Nmnat1 (nicotinamide nucleotide adenylyltransferase 1): ISO from ClinVar PMID:20301475
- Nprl2 (NPR2-like, GATOR1 complex subunit): ISO from ClinVar PMID:25741868
- Nsdhl (NAD(P) dependent 3-beta-hydroxysteroid dehydrogenase NSDHL): ISO from ClinVar PMID:28492532
- Scn1a (sodium voltage-gated channel alpha subunit 1): ISO from ClinVar PMID:14738421
- Scn8a (sodium voltage-gated channel alpha subunit 8): ISO from ClinVar PMID:25741868
- Szt2 (SZT2 subunit of KICSTOR complex): ISO from ClinVar PMID:23932106
